Organism: Homo sapiens
Source: DoRothEA, low-confidence levels D and E
Confidence scale: A (highest, curated) to E (lowest, predicted from motifs or co-expression)

Confidence E, positive mode of regulation (459):
NPHP1, NHP2, CYB5D2, LRRC59, PBXIP1, SRM, ZNF491, SMIM8, SMIM10L2A, CHEK1, DYNC2LI1, PSMB3, FREM1, NICN1, TTLL3, C2CD5, CCDC146, PPM1M, HMGN3, NME5, CYP46A1, COL4A5, CEP126, ABCF2, MTA3,
ACCS, EVC, GNL2, NYNRIN, VSIG10, FAXDC2, NXT1, MYCBPAP, PCSK4, ACAD10, ZNF518A, ZNF33B, CCDC39, ZNF519, FAM111A, LRRC28, LRRC34, PJVK, VMAC, IFRD2, MBOAT1, HEXIM2, ZMYM3, BPTF, C4orf33,
HLTF, CATSPERE, ZNF585B, TMEM8B, KLHL33, RPN1, RASA1, FMO4, TTC8, ARHGDIA, NEIL1, TMEM144, KAT6B, ACP6, NRBP2, SLC66A3, HECTD4, NMNAT3, MS4A4E, COL4A6, PRMT2, RTP4, IFT27, NUDT6, CEP192,
DSN1, CCT2, FAM161A, SPATA17, ZNF345, HEXA, BTBD8, RCBTB2, CUL7, M1AP, TMEM232, ZNF711, ANKRA2, DCT, IQSEC2, PCYOX1L, ANKRD36, PKDREJ, PNO1, ARMH1, TCTN1, FAM185A, NINL, OSCP1, C4orf36,
AMDHD2, CCDC14, RABL2A, DNAI4, KLHL3, ZBTB37, RAD23A, EIF2D, IL11RA, THBS3, FBXO15, LIG1, ING4, ZNF862, PPP5D1P, CPLANE1, FAM13C, HNMT, KATNAL2, EIF2S2, SLC2A11, CNTLN, TMEM237, XRCC2, KLHL27,
LDB1, ANXA9, KIF3A, LRRC27, NUDT7, BTN3A1, NAGK, TMEM107, NDRG3, RGL2, C16orf86, ZC3H6, AGRN, BYSL, MTBP, ARHGEF9, GANC, GPR61, CAPS, EPOP, SETDB2, SAMD9L, LMF1, ACBD4, SPAG8,
CCDC86, NUMA1, PIGV, ZNF843, C21orf58, HFE, YRDC, GOLGA1, SLC35E2A, PPOX, ENPP3, TTC12, VMA22, APH1B, EIF5A, N4BP2, VDAC1, PGBD1, FPGT, ZFP14, PROCA1, WBP1, KIAA1614, ZNF236, ATXN7L1,
DZIP3, KBTBD3, STK36, RBM43, EPHX2, ZNF790, DNAAF9, BEAN1, TNFSF4, BPHL, ANKRD6, GRPEL1, ZNF517, PLD1, MAGED2, WDR88, TEAD4, TRIM45, SKP2, WWOX, FUZ, PPIL3, SLC39A14, GTPBP4, USP40,
LLGL1, BBS2, MRTO4, IQCN, ZNF780B, ARHGAP12, SLC27A1, ZNF76, MINDY1, TIA1, ELOC, ANKMY2, PPM1K, LPXN, HCN3, COG4, PLCD4, CAPS2, AMT, CCDC110, CC2D2A, RRS1, ADAMTS13, HYKK, FIGN,
ULK1, ZNF471, PGAM5, CRYZL1, ARHGAP33, MTX3, CYP4F12, L3MBTL1, BTN3A3, SPEF2, FAM149B1, AGBL2, BCAS4, CATSPERT, WASHC3, PCMTD2, GABPB2, CCDC180, ARMC2, ANKAR, SCNN1D, SURF4, C5, SMIM12, STRAP,
BLTP1, RTN2, KLHDC1, CDK19, DZANK1, GPATCH4, MRI1, FAM117A, AMZ2, POU2AF3, TRIM2, ZNF362, ACOX2, ANKRD36B, CTPS2, TSNARE1, SCPEP1, SCAI, DGLUCY, CCDC171, UTP4, DNMT3B, ERMAP, TPGS2, UBE3B,
SANBR, ZNF577, EIF2S1, INTS6L, HNRNPAB, GSTM2, TSGA10, FIG4, UBA7, TRANK1, LRRK2, ZNF135, IFT172, DDB2, P4HTM, FBXO24, RIBC1, SIRT5, GLT8D2, TSPYL4, GARNL3, CCDC125, CARF, RNF170, NME1,
ADD3, RPGRIP1, TBC1D5, MANBA, B3GALT4, GPALPP1, CMSS1, SNRPD1, IRAK1BP1, STKLD1, ANKRD36C, ZNF827, CCT6A, ZNF233, EFCAB11, ZNF717, TUB, MDH1B, ABCA2, IFFO1, ZDHHC9, RAB40B, GOLGA8S, ETFBKMT, SCN11A,
PPIP5K2, SMYD3, ARPIN, IFI27L1, ARIH2OS, FAM228B, ZFP90, ZC2HC1A, GSTA4, METTL25, CCDC74B, ERI2, HERC6, BAZ2B, FAM13A, ERMARD, EDA, TWNK, SPATA7, IMP4, ZPR1, PLA2R1, SMIM19, CYP4V2, SLC25A40,
KIAA1328, CEP128, CCDC191, ZNF528, RAN, SLC35E3, MROH7, TMUB2, C14orf93, FAHD2B, HAUS4, CLHC1, MFSD11, TOMM40, C17orf75, BICRAL, ANKRD26, CEP250, BTC, RRP9, PSME3IP1, ZNF75D, CAPN3, ADAMTS10, ZNF839,
ZSCAN30, ZNF713, SNHG28, TSPOAP1, GALT, CNTRL, THYN1, KCTD7, ULK2, LYRM9, MAN1B1, GOLGA8R, NEK11, PPP1R21, SPACA9, CLYBL, VASH1, WDR17, NBPF11, SENP7, HPRT1, MTHFSD, ZNF429, PSTK, DMXL2,
ZNF226, ABHD1, ZSWIM5, PDE5A, MTRF1, DPEP2, DDX17, NUDT13, POLI, NOLC1, CHD6, SDCCAG8, ATF7IP, MAPK10, TK2, GMPR2, TSLIG3C, MRPL43, TPCN1, ZNF776, DDX21, NUDT17, DLG3, LSM12, POLL,
FAM168A, ZKSCAN3, HACD4, ZMAT1, APOBEC3C, MKS1, YARS1, BBOF1, ZNF808, SCRN2, ZNF883, PFDN2, PRIMPOL, ZNF701, CYB5R5, ARF1, MYO15A, SAXO6, IFT80, NHLRC3, FBXL20, EFHC1, TRERF1, ASB9, VPS41,
PFN4, NOP14, OSGEPL1, RNPC3, PA2G4, TMEM14A, IFT25, LYPLAL1, TPI1

Transcription factor: ZNF846 (zinc finger protein 846)
